# PMC4230043-Table3.XLSX-3M 29M Up-P-Adjusted Bonferoni 0 05

Organism: Homo sapiens
Source: Enrichr library Rummagene signatures
Set type: gene sets mined from supplementary tables of open-access papers
Resource: https://rummagene.com/

Labelled up (77):
AR, BRCA1, CDX2, CEBPA, CEBPB, EBF1, EHF, ELF1, ELF5, ESR1, ESR2, ESRRA, ETS1, FEV, FLI1, FOS, FOSL1, FOSL2, FOXA1, FOXD1, FOXF2, FOXH1, FOXI1, FOXO3, FOXP1,
FOXP2, GATA2, GATA3, HNF1A, HNF1B, HNF4A, HNF4G, HOXA5, INSM1, IRF1, IRF2, JUN, JUNB, JUND, MAFF, MAFK, MEF2A, MEF2C, NFATC2, NFE2L2, NFIL3, NFKB1, NR2F1, NR3C1, NR4A2,
PBX1, POU2F2, PPARG, PRDM1, REL, RELA, REST, RREB1, RUNX1, RUNX2, SOAT1, SPI1, SPIB, SREBF1, SREBF2, SRF, SRY, STAT1, STAT3, TBP, TBXT, TCF7L2, TEAD1, TRIM63, USF1,
ZNF263, ZNF354C

Study: PMC4230043
